Hr39 (Hormone receptor-like in 39)
Drosophila melanogaster, GTRD 18.06

Method: at least one ChIP-seq meta-cluster of the factor in the promoter, -1000 to +100 bp from the transcription start site

Bound genes (2065):
emb, Lint-1, tRNA:Gly-GCC-1-6, Ptp99A, CG8613, sgg, sm, RpL14, CG42544, Polr3H, peng, Dsp1, snoRNA:Psi28S-2444, CG15111, par-6, lola, RpL22, Mtl, mRpS2, CG12877, CG45064, REPTOR, or, Sur-8, CG42381,
Cdk1, PCNA2, snoRNA:Me28S-A774a, Hdc, vig2, mal, CG7246, CG34140, CG10600, nclb, asRNA:CR43257, Mppe, CG10343, PIG-G, bin3, CG11899, Ravus, RtGEF, BCAS2, CG1602, Csl4, yki, ppk29, lncRNA:CR43287, lncRNA:CR45906,
Dh31-R, tRNA:Glu-CTC-3-1, Atet, Vha16-5, CG4496, ckn, CG33332, Cdk4, pbl, Ns2, CheA56a, Sclp, Coop, l(2)k09913, asRNA:CR44512, FBgn0032361, Z600, Sptz, CG12909, CG15892, EloA, alt, eEF1alpha1, CG12268, CG10731,
spn-A, GatA, blw, CG6276, CG45065, slmb, asRNA:CR45281, veil, NHP2, Ino80, Cdk12, CG8420, RluA-1, Sin3A, CG1827, lncRNA:CR44936, Smyd3, Syp, Dpp10, CG43293, tamo, snoRNA:Or-aca5, Npc2b, ebi, lncRNA:CR43949,
can, Ank2, Nek2, CG18428, Nup98-96, Rbp1, CG43658, CalpB, Elp5, CG32318, Zasp52, ph-d, trol, CG3609, CG9849, CG10962, TBC1d7, ArgRS-m, CG10413, RpL11, CG13185, Prx4, CG31510, CG14610, lncRNA:CR44635,
Poxm, CG17075, tRNA:Asp-GTC-1-4, Arl1, CG17816, Rpe, mlt, nkd, Cyp6v1, CG8892, pigs, Amacr, CG6330, CG6425, Su(P), SkpA, CG42637, MBD-like, asRNA:CR45827, CG1943, didum, snoRNA:Psi28S-2562, Ran, Taf2, RpL34a,
Daao1, Tango2, Nepl20, CG32243, pre-mod(mdg4)-C, Vha68-1, Cyp6t1, Mybbp1A, Nopp140, lncRNA:CR44366, asRNA:CR45999, CG11349, CG45544, lncRNA:marge, CG4020, CG32856, lncRNA:CR46253, eIF2Bbeta, Bulli, GILT2, CG30373, mtSSB, TTLL5, Faf2, rho-7,
CG10602, Hakai, pre-mod(mdg4)-W, Ric, CHMP2B, FBgn0260441, Rtnl1, asRNA:CR11538, CG1632, lncRNA:CR44810, ds, CG15011, CCT8, CG17002, Slu7, Pgm2a, CG44001, Tbc1d22, CG2772, CG5953, CG1208, swa, lncRNA:CR30055, amon, CG12253,
asRNA:CR45868, Tmem63, CG5611, tral, CG13360, CG9356, CG31886, Sas-4, Gint3, CG2924, Rad51D, Rab5, CG13994, Herc4, Ptpa, Best1, YME1L, Tsp3A, CG14100, Snrk, asRNA:CR45682, CG1774, CG30015, CG11041, Exo84,
CG15771, Atg9, CG42724, spidey, lncRNA:CR43951, CG3420, D19A, lncRNA:CR45177, alc, SsRbeta, CAH3, RpL10, slgA, Su(var)3-7, Mon1, CRIF, CG1640, lncRNA:CR43963, lin, Acsf2, CG42380, dlg1, CG43171, Myo95E, raptor,
Tcs5, CG31550, Pglym78, Mnat9, lncRNA:CR45593, Alk, Zif, Psf1, stg, CG7386, CG2681, CG42306, RpL5, Kah, CG34231, oxt, CG32772, mask, pre-mod(mdg4)-X, l(3)L1231, Mkp, ERp60, Icmt, CG3437, Polr2B,
Pino, Dus2, mars, CG8531, PPO3, Alg3, Pih1D1, eIF3c, lncRNA:CR46006, CG31807, CR42490, RIOK1, Atg4b, Rbbp5, CG13896, Sec6, CG42360, CG10527, pre-mod(mdg4)-U, dpa, CG4408, Hrd3, Lk6, mxc, CG42258,
rgn, EndoG, skd, CG34126, ND-MWFE, CG3919, CG3009, ND-42, Rsbp15, Synd, Ssl1, Vlet, OtopLa, Ercc1, Mec2, Gp93, CG1236, MagR, CG17294, CG2004, Ets96B, tud, Arl5, CG9890, Alh,
CG42353, phr6-4, CG8841, lncRNA:CR45478, Nup37, CG18128, Fkbp14, Snapin, scaRNA:MeU5-C46, CG8323, rush, CG41099, CG7556, CG7668, pins, APP-BP1, Ufc1, CR43100, CG32075, tRNA:Leu-CAA-2-2, Irbp18, ND-51, Hph, asRNA:CR42254, Brf,
sick, Rpp14a, Deaf1, alpha-Man-Ib, CG42747, orb, snoRNA:U49:66Db, snoRNA:Or-CD11c, CG11438, Tpst, l(2)k05819, Cnep1r2, CG10338, sNPF, bif, CG7988, RecQ5, lncRNA:CR44365, Indy, JMJD6, PAPLA1, fz3, CROT, Rad60, cpo,
lncRNA:CR44684, Chchd2, Ama, Ranbp21, Snx21, Ptpmeg2, lncRNA:CR44526, CG6204, lncRNA:CR45693, CG43103, FBgn0259700, Utx, Rbf2, Hsp27, lncRNA:CR46061, Zip102B, CG3434, CG5721, lncRNA:CR44619, CG17221, CG7220, gb, Nup35, CG7747, CG11710,
Cap-D2, Pbp95, CG2656, MRP, CG12099, Ac78C, mrj, ND-MNLL, TAF1C-like, M1BP, Cht8, CG2811, CG10947, lncRNA:CR45444, CG10147, P58IPK, CG1971, CG9399, Vps50, asRNA:CR44892, MED26, Lipt1, CG8353, CG10165, CG15784,
kay, FBgn0052226, mir-4981, asRNA:CR46145, AANATL7, Eip63E, Chsy, Hpf1, PIG-A, CG7744, Kat60, ed, gdl-ORF39, RhoGDI, CG42379, ZnT49B, ERR, yps, Cyp6a2, CG12974, chn, Prx2, Osi24, vimar, Wdr24,
Asph, snoRNA:Me18S-A469, CG18661, Taf4, His3.3B, CG10324, His-Psi:CR31614, POSH, Zdhhc8, ATPsyngamma, nw, IntS11, Nubp2, FBgn0036999, CG8490, CCT3, Rab18, Cpsf100, SMC2, Mrm2, Setd3, asRNA:CR44031, tank, aph-1, lncRNA:CR45234,
CG17896, stwl, capt, bves, CG11357, CG6333, CG33514, CG13085, DCP2, CG5885, p38a, Non2, CG13082, ArfGAP3, Tom7, CG14711, CG17646, barc, CG4598, Ras85D, CG45089, meso18E, CG17490, lncRNA:CR42862, Tapdelta,
Pex14, CG6550, FBgn0284250, CG8526, CG32276, CG1142, Pal1, Gcn5, Rtel1, Vps36, RpS25, Fibp, Fer1HCH, Dph1, CG14079, IFT52, betaggt-I, Stt3A, Vps2, Nop56, dl, DIP1, frc, Coq7, FBgn0028336,
Rb97D, Noa36, CG4586, CG6891, Nep1, tzn, CG31808, bbx, sqd, RpS27, mRpL54, lncRNA:CR45480, CG10694, CG13919, temp, Blos3, Mnr, Tnpo, mRpL18, Atg17, CG13501, Ttc1, CG43346, lncRNA:CR32636, tmod,
CG42233, hog, CG3552, Cchl, CG42784, sdk, UK114, lncRNA:CR31044, Reps, r2d2, FBgn0053199, Paics, CG17328, Ir11a, dpr20, chb, Obp83g, lncRNA:CR44893, IntS9, snoRNA:Me28S-G3081a, Tak1, Drat, SA1, CG14882, Klp31E,
Spn88Eb, CG6805, PlexA, CG8034, mbl, Nacalpha, RpS27A, Eip74EF, Daxx, CG13850, CG8360, uri, Osi17, FBgn0030170, CG12093, CG8833, asRNA:CR43243, Hacl, SF2, mir-305, Tob, gukh, CG13876, CG3638, step,
CG12025, CG17778, mRpL24, PIG-M, Dpit47, CG10077, mRpL34, asRNA:CR43425, Rnp4F, CG14434, BtbVII, CenB1A, Zn72D, AMPdeam, CG1907, pico, RpS15Aa, velo, RabGGTb, snoRNA:Or-CD11a, FBgn0259704, frj, Tusp, lncRNA:CR44966, CG7208,
CG14448, CG7029, Tina-1, yip2, lncRNA:CR44895, CG14642, DnaJ-H, Usp30, dup, NFAT, Cbp20, RpS10b, CG4743, CG3698, Flo2, SerRS, CG12301, CG5180, Zaf1, CG3625, Cp190, CG46309, Acat1, mRpS7, Sys1,
Coq4, PIG-K, CG6178, Chro, eIF5B, Usp20-33, unc-119, Epg5, Sox14, CG44838, CG17834, CG5254, mtd, CG11248, Sk2, twz, Pdrg1, CG33080, CG17982, CG5757, Btk, pre-mod(mdg4)-Y, tRNA:Leu-TAA-2-1, Als2, aus,
Pgk, Muted, lov, CG15387, RPA1, asRNA:CR44169, CG34398, CG2258, SMC5, RpS26, lncRNA:CR44709, CG4338, wgn, CG14818, lncRNA:CR45668, lncRNA:CR43704, bowl, E(spl)m3-HLH, asRNA:CR45908, CG42837, GstT4, Wdr37, U2af50, SrpRbeta, brm,
snoRNA:Me28S-G3255a, Jhbp2, Tlk, Lip4, CG3792, RpL34b, Pde8, lncRNA:CR44764, l(2)34Fd, retm, Aef1, CG12106, Mic26-27, Ide, elm, Nup160, Reg-5, modSP, GIIIspla2, CG12316, Lipt2, CG8046, CG10098, CG7148, CG32176,
SNF4Agamma, SLIRP2, cmet, Mtch, CG17121, Syx1A, Pdhb, l(3)72Dn, Alp12, nej, Mkk4, DNaseII, Tango10, levy, goe, Karybeta3, Inx7, pck, CG43731, CG5439, CG5916, CG15653, CG2608, RpS21, pita,
TppII, CG31998, FBgn0003328, CG31145, dgt4, CG3902, X11L, CG4239, scny, Xe7, Got2, lncRNA:CR45539, lncRNA:CR46090, CG14502, CG2186, CG9471, CSN5, Lamtor3, H2.0, nan, CG17977, CG17028, asRNA:CR44340, CG3587, bcn92,
Galphao, CG11378, Cip4, CG13097, CG32795, Hem, Dhps, egl, CG32808, tth, garz, CG13018, cnc, CG12016, CG1607, CG7065, mrn, comm2, Kmn2, pod1, lncRNA:CR44867, RanGAP, jar, scat, Polr2H,
out, pre-mod(mdg4)-E, Atg2, ZnT63C, asRNA:CR44124, CG6345, Gdap2, alpha-Cat, mRpS6, pzg, CG7656, RhoGAP16F, Hsc70-4, CG43178, MICAL-like, Xbp1, Cnx99A, CngA, spas, caly, sol, pre-mod(mdg4)-AD, Ada3, dmGlut, papi,
Naa30A, SCCRO, fl(2)d, CG10383, CG6770, asRNA:CR44429, AGO1, elav, shi, CG13101, Dph4, St2, rumi, tRNA:Tyr-GTA-1-7, tRNA:Gly-GCC-1-5, Hsc70-5, tnc, Rnf11, Dic1, FBgn0058178, dlp, mus312, RpS28b, unc-5, ITP,
MED17, CG8135, CG32161, CG5098, CG14286, CG14269, CARPB, mRpL23, CG32767, RpS3A, SecS, Aptx, ph-p, Chd1, Neurl4, Hr96, lig, Gr32a, Spase22-23, CG7789, MED27, CG13605, CG18476, RpL18, CG10435,
Gga, CG34206, orb2, NiPp1, Hydr1, ND-75, lncRNA:CR44547, FBgn0039450, CG9981, beta-PheRS, Cdc16, E(z), Tim17b1, Rev1, snoRNA:Psi28S-2949, Stt3B, CG17260, Acbp1, Cht7, Gprk2, DEF8, Ucp4A, mi, lncRNA:CR43751, CG6785,
gfzf, Tsp29Fb, CG4709, CG12942, tRNA:Gln-TTG-2-1, PIG-C, IleRS, Lamtor5, ver, vtd, snoRNA:Me28S-A3407a, RhoGEF4, mam, CG15822, FBgn0266441, Dp, CG18418, CG4887, CG15861, cher, CG14860, FBgn0086030, RpL13, CG4860, pnut,
Liprin-gamma, CG42382, CG4572, CG11882, NC2alpha, CG4101, CG1354, His2Av, sle, Fatp2, Dpm2, spn-B, CG3788, Sirt1, HP4, FBgn0001974, Msr-110, ZnT77C, PNUTS, Fsn, CG1792, CG7536, CG12828, heix, CG17754,
CG7632, melt, CG10068, CG8778, Trpm, mu2, Ykt6, La, BEAF-32, Root, HemK2, CG5131, Spc25, Gmd, CG1416, sloth1, CG10467, Hnf4, CG7099, CG1785, RpL24, Dph2, CG3652, CG6511, Fancm,
GlcT, CG7564, mRpL41, CG3860, CG5541, CG9706, lncRNA:CR44281, CG31855, Gs2, CG3857, Lap1, lncRNA:CR44092, RpLP0, CG3909, CG7115, RapGAP1, CG5846, CG42526, CG3165, Edem2, Adck1, CG11309, Src64B, CG34056, anox,
NLaz, CG4440, mrt, shep, pre-mod(mdg4)-V, lncRNA:CR45531, l(3)neo38, Elys, CCHa1-R, Hs2st, Rab40, CG10465, asRNA:CR45928, brwl, Atpalpha, CG4911, jagn, snoRNA:U49:66Da, Rab3GAP1, Fmo-1, RpL35, CG13339, Ip6k, CG12118, Mcm2,
Adk2, Ids, CG4042, CG46321, Mad, CG7739, Hat1, Polr2F, D19B, fy, CG2126, LeuRS-m, Blos2, lncRNA:CR45643, jigr1, CG9147, CG34221, CG7083, CG15905, CG10898, CG33170, Cnb, pes, Mer, lncRNA:CR44149,
CG8187, CG11839, Sesn, CG17344, fs(2)ltoPP43, CG4942, sea, Kank, ASPP, gdl, P5cr, lncRNA:CR45754, px, Rdh1, hfw, ex, fng, CG17271, Lkb1, Mtpalpha, CG2698, cm, chas, Nf-YA, Lar,
CG2200, beta4GalNAcTB, SuUR, Glyp, CG42497, CG43345, betaTub56D, RN-tre, RpL17, Cen, trr, CG9921, eIF1, pyd, CG7453, chinmo, CG7330, Npc2a, PNPase, Cyp310a1, GCS2beta, bcd, l(2)37Bb, CG12379, lncRNA:Hsromega,
Hap40, Bacc, lncRNA:CR44699, mfrn, l(1)G0196, CG4022, lncRNA:CR42657, CG2246, MED30, AsnS, CG7369, CG43783, CG14352, CG13887, CG4297, Rs1, RpL32, CG2816, bbg, CHES-1-like, CG2003, asRNA:CR45612, Nin, CG11961, Mrtf,
spri, Gyc76C, Oxp, COX8, cry, prage, VhaM9.7-b, Usp5, nxf4, CG2100, Trp1, CG33116, moody, asRNA:CR44382, CG11267, mRpL16, CCKLR-17D3, sgll, lncRNA:CR44096, Boot, CG13631, lncRNA:CR46102, APC4, CG8209, gammaTub23C,
lncRNA:CR44503, orion, alphaCOP, Sarm, lncRNA:CR44985, CG42524, CG7841, DCTN1-p150, Sry-delta, Cds, Cyp4d20, CG13921, l(3)psg2, mAcon1, Gel, fw, Eogt, CR42875, snoRNA:Psi28S-1232, Atg18a, sd, SCOT, CG14762, CG3348, Nelf-E,
p115, CG45086, sotv, CG10418, CG15891, lncRNA:CR45181, CG4049, FBgn0033356, east, CG30197, CG13807, Pgm1, Srg3, Pgant1, CG11655, CG14777, CG8665, Spt6, lncRNA:CR45595, CG18549, rdgC, Sbat, Idh3g, B4, THG,
CG8419, Sptr, TP53INP, lncRNA:CR33218, CG32100, HP1b, CG34195, CG7183, UbcE2M, Nsun2, CG8441, lncRNA:CR45808, ThrRS, lncRNA:CR45010, snoRNA:Psi28S-1175a, Tango9, CG16974, CG1309, fliI, MTF-1, CG7044, HERC2, NTPase, lncRNA:CR32385, ninaG,
Hmu, magu, Larp7, hppy, CG5555, RpL37-1, Coa8, CG5500, l(2)k09848, tst, Bub3, CG8788, Rme-8, CG5805, ebd2, ttv, snoRNA:Me28S-U2134a, FBgn0264816, Spred, Grip71, EloB, CG14636, Tsp42Eq, Pi3K21B, MYPT-75D,
Cul1, RabGGTa, Rassf, DCTN6-p27, CG32512, RpS19b, PGRP-LB, CG7394, CG43814, Dap160, SH3PX1, grsm, FBgn0259705, FBgn0266452, Jwa, Sc2, trem, CG10660, CG8132, Tmx3, CG4707, CG10286, lncRNA:CR44091, Pfdn6, Fer2LCH,
rin, Etfb, sky, Rpn5, CG32115, hid, Cpr62Ba, Fmo-2, TRAM, HisT, ear, Hmt4-20, AP-2alpha, CG15237, snoRNA:Or-CD11b, CG11927, PH4alphaNE1, gish, Ire1, numb, wdb, Hrb98DE, mir-4942, Ubi-p63E, lncRNA:CR44723,
Eno, Rpn3, Hipk, Bgb, CG8100, Top1, Piezo, CG8036, CG4592, lncRNA:CR45395, CG3699, Acn, Mur2B, bigmax, CG9948, CG15717, CG18659, Jheh1, larp, CG1523, CG15646, CG7130, mir-308, CG11970, Enoph,
Uhg1, PIG-U, mTor, Pfrx, Rack1, Uhg4, RpS5a, RpL15, aru, lncRNA:CR43650, Amun, CG4686, CG45101, Tnpo-SR, pad, RpS7, sti, CG11151, CG10984, CG9467, Gorab, Patsas, muskelin, Nmda1, uno,
Trmt61, FBgn0035987, Zfrp8, eEF5, snRNA:U6:96Ac, Usp12-46, RabX1, CG5758, Mob2, armi, FBgn0086031, CG44000, Spec2, svr, CG7639, lncRNA:CR42794, eEF1gamma, Svil, Mical, nod, CG1620, idc, MICU3, Syx16, Pex13,
lace, CG32452, CG33169, Glo1, Hr3, NK7.1, Smg5, CG6962, cnir, CG33946, CG34112, CG8004, gce, eIF4EHP, Gbs-70E, cana, CG11857, asRNA:CR46264, CG5815, lncRNA:CR46156, PolD2, CG7342, Arp5, eIF3m, lqfR,
Gk1, Oatp74D, Pdp, lt, Dys, Duox, Sf3b6, mir-2491, Ndfip, Cap-H2, RhoGAP71E, Gyf, CG6321, dnc, Traf6, Ns4, tRNA:Trp-CCA-2-2, snoRNA:Me28S-U2134b, grp, Dp1, imd, FBgn0265191, Pyroxd1, nebu, CG9062,
HPS1, Kal1, CG17726, CG3309, CG12935, Sec61alpha, Vha16-1, TwdlU, stet, GstE13, Ype, CG15118, Usp10, CG12075, Polr3E, Ubc6, CG12986, CG2617, CG7694, CG9641, CG6023, Rab39, tsu, lncRNA:CR44589, bic,
CG1965, CG12321, Ip259, Galphaq, sni, TfIIA-L, Ppcdc, app, CG2519, CG13671, Vps8, Treh, CG12159, vers, Aps, Krn, CG9662, CG5746, pont, mir-275, sau, BBIP1, CG4497, CG13931, CG3961,
CG43295, wnd, mbc, Sfmbt, CG5554, Fam92, FBgn0035416, lncRNA:TS2, CG14285, Msp300, snoRNA:Me28S-A982a, Try29F, Rrp1, MED16, mthl5, CG11089, asRNA:CR45305, mys, DPCoAC, CG15120, lncRNA:CR43399, lncRNA:CR43493, Rrp6, FBgn0026370, CG15390,
Fhos, CG14435, l(2)gd1, IntS6, CstF64, tty, CG12096, nord, CG3342, corolla, CBP, Coq3, org-1, CG42496, His1:CG33804, shn, rtv, CG31176, asRNA:CR44960, CG4645, CG12299, CG42268, Vinc, sturkopf, PIG-F,
CG44569, Tsp42Er, zormin, cuff, lncRNA:CR44339, lncRNA:CR44828, CG1105, CG42232, lncRNA:CR45168, for, CG12024, Zcchc7, ft, Cht11, CG1635, Arpc4, Tsp42El, CG14567, Naxd, dsd, DhpD, Agps, tRNA:Val-CAC-1-1, zf30C, bark,
CG42361, mRpS10, row, His-Psi:CR33805, ball, prtp, Dref, CG6005, AsnRS, apt, pll, tin, msi, Sqor, CG7950, CG8389, Tim10, Srp14, snoRNA:Psi28S-2626, Ac76E, Glt, Charon, CG8188, BubR1, JIL-1,
CG42808, 140up, O-fut2, sqh, CG2680, Dci, AP-1mu, Elp6, nuf, asRNA:CR45008, ifc, CG31076, Hexo2, Argk1, Oda, CG8079, lncRNA:CR45277, CG10433, eIF6, snoRNA:Me28S-G2173, CG7785, Doa, blow, ND-SGDH, peb,
Bhmt, CG4558, Samuel, CG7218, sofe, fs(1)h, js, Grx5, pdgy, CG7720, Lrt, CG8306, Idua, Seipin, Syx4, asRNA:CR46044, ReepA, RpL37A, RpL23A, Pax, cu, l(1)G0320, ClC-a, RnrS, sp3,
Nadk2, qsm, FASN1, CG42307, asrij, CAP, Mau2, CG12643, CG4829, CG14968, CG4294, Pis, lncRNA:CR44636, rt, asRNA:CR44065, senju, Pex10, MED7, PIG-Q, Agxt, mRpL37, mrva, puml, CG31368, clu,
hpo, Nagk, DIP2, Phyhd1, CG4593, eRF1, Gpat4, CG43201, Regnase-1, mtm, CG42671, CG7849, Dnz1, Cox17, Bub1, Prx6a, mgl, DUBAI, CG9727, prod, CG7627, SCCRO4, Inx2, CG33792, lilli,
sds22, snRNP-U1-C, tefu, SLIRP1, CG15747, lncRNA:CR43716, Ent2, Nup58, CG1662, cic, Atg7, ACOX1, wmd, PRL-1, SAK, mts, CG5515, XRCC1, lncRNA:CR43988, Pak, bgcn, CG10804, Kpc2, CG34305, Bet3,
RpL4, Tango14, lncRNA:CR43950, CG3770, Uba2, CR15345, Tmf, regucalcin, scaRNA:MeU1b-A234, cag, Tdrd3, schlank, CG1275, CG30156, CG12895, RpL26, CG2993, FBgn0037010, CG10555, Kap3, Reph, Rbsn-5, Ufsp1, CG14650, CG17574,
MFS18, Herp, pyx, Ripalpha, tutl, faf, pre-mod(mdg4)-AB, CG30122, CG6966, Srp72, Cyp6u1, Vha36-1, CG34316, lncRNA:CR43644, AspRS, CG14892, CG3744, mnb, CG9117, CNBP, kra, Sdb, CG34038, Mef2, Ttc19,
snoRNA:Me18S-C419, CG11723, slv, CG31778, Trmt6, Poxn, CG4820, Sac1, CG12194, CG33995, CG8298, Lim3, CG4914, CG31224, CG6454, CG7737, lncRNA:CR45650, CG33465, CG11275, CG15025, lncRNA:CR43837, Ing5, lncRNA:CR44712, CG43736, Setx,
Psa, CG8320, capu, cue, CG32022, ND-24, CG46311, Helz, CG10274, lncRNA:CR32660, Hibch, CG18480, Nbr, CG13220, CG13047, myd, Bap60, CG9776, fzr, gro, Ars2, MESK2, CG9815, lncRNA:CR45568, PIG-L,
FBgn0265180, CG7379, CG15343, Rlb1, CG32590, CG3104, CG11964, SdhA, ND-ASHI, RpL38, CG10802, Pdss2, rdog, sw, CG13933, Fbxl4, Mcad, Timp, rdgBbeta, C3G, asRNA:CR45264, CG7484, RpL13A, PTPMT1, Lmpt,
Dg, RpL36, sls, CG44040, MED15, CG14645, Act5C, FucTB, lncRNA:CR43940, CG8142, RhoGAP93B, CG32982, tRNA:His-GTG-1-2, sut1, Sirt6, Gart, snoRNA:Me28S-A774b, CG1647, snoRNA:Psi18S-1347a, CG4658, Noc2, Hs3st-A, EMC6, Snap29, pre-mod(mdg4)-AE,
RpL28, Lpin, CG46308, RpS20, CG30349, Bcat, CG9801, fray, CG5793, SMC6, mRpL20, fsd, Afti, Pld3, CG11409, Lon, snoRNA:Me28S-A1666a, loj, CG7943, pths, lncRNA:CR44331, cindr, asRNA:CR46194, snoRNA:Psi18S-1295, CG3032,
cact, Nepl19, CG3815, piwi, Pgi, Ir94h, CG13126, Mettl2, Vha13, CG3071, mthl1, rdx, CG7362, lncRNA:CR45721, Brms1, lncRNA:CR44222, HBS1, CG7182, jbug, wac, CG13566, HmgZ, CG3740, tRNA:Tyr-GTA-1-8, CG10366,
SNRPG, CG15019, Klc, CG32448, ZnT86D, CG31643, CG18622, E23, Tmem18, CG11247, CG34213, lncRNA:CR43475, CG31650, Pex16, CG33331, CG9004, ben, RpL7, htk, RpS23, ssx, Ugalt, aos, Karl, tacc,
chif, CG14478, tou, Rtca, CG33229, lncRNA:CR34335, CG8372, mei-41, CG8281, Mms19, Asator, Nuak, CG2747, l(3)04053, CG11170, lncRNA:CR45352, CenG1A, Ciao1, CG9992, hrg, pk, cer, Reck, ms(3)K81, Nhe3,
CG10747, coro, CG12155, Anp, RpS16, Fem-1, Rrp40, Rint1, NELF-B, lin-52, gw, lncRNA:CR45820, Tollo, Neos, CG3655, CG34348, hdm, GAPcenA, sty, Art3, GNBP3, mxt, RhoBTB, Sema1a, CG44286,
pds5, CG13016, CG15628, Unr, Gmppa, mRpS23, CG42260, Dlic, Bem46, Dus3, sloth2, CG14314, mus301, Dhod, CG16721, CG10584, CG10628, tyn, Rbp6, Fbw5, spi, ATPsynE, alien, CG4199, Su(z)12,
CG2930, fws, CG8202, Taz, cin, CG9514, CG13390, Naus, COX5B, lncRNA:CR45993, tRNA:Trp-CCA-2-6, tRNA:His-GTG-1-3, whd, smg, Tbcd, dpr14, lncRNA:CR44546, Mtap, CG7071, CG5355, RagA-B, osp, mRpL4, CG9522, PAN3,
Pex11ab, TH1, CG12868, TTLL12, kud, psidin, CG31381, Mal-A5, SLC5A11, CG43389, Pkc98E, yin, Hex-A, CG5910, Liprin-beta, asRNA:CR44386, E(spl)mdelta-HLH, lncRNA:CR45463, Gas41, CG3253, deltaCOP, Sumo, Trf2, puc, mir-2496,
U4-U6-60K, Oatp30B, bip1, CG13901, Exn, Miro, CG10376, RNaseZ, lncRNA:CR32027, CG7328, CG2921, Gapdh2, MFS10, CG31789, Vha100-2
